Organism: Homo sapiens
Source: Probes & Drugs

Targets (9):
- MAP2K6 (mitogen-activated protein kinase kinase 6): inhibitor
- MAP2K2 (mitogen-activated protein kinase kinase 2): inhibitor; biochemical pActivity 7.42
- PRKCZ (protein kinase C zeta): biochemical pActivity 4.98
- MAP2K1 (mitogen-activated protein kinase kinase 1): inhibitor; biochemical pActivity 8.01; cellular pActivity 8.74; drug target
- MAP2K3 (mitogen-activated protein kinase kinase 3): inhibitor
- MAP2K7 (mitogen-activated protein kinase kinase 7): inhibitor
- IARS2 (isoleucyl-tRNA synthetase 2, mitochondrial): biochemical pActivity 7.96
- MAP2K4 (mitogen-activated protein kinase kinase 4): inhibitor
- MAP2K5 (mitogen-activated protein kinase kinase 5): inhibitor

Compound: PIMASERTIB
